Set: Spasmodic dysphonia
Species: Homo sapiens
Database: Enrichr library Rare Diseases GeneRIF ARCHS4 Predictions
Set type: genes associated with a disease
Resource: https://www.ncbi.nlm.nih.gov/gene/about-generif

Genes (200):
ATP2B2, GCG, SLC30A8, JPH3, TMOD2, DLG4, CLCN4, SERPINI1, KIF5A, TSPAN7, CNP, SLC6A17, SNPH, PACSIN1, BSN, CD99L2, SYNJ1, NPTN, FBXL16, KIF1A, SV2B, HAPLN2, DNAJC6, CNTN1, ATP6V1E1,
SCGN, MAPK8IP2, GABRD, TEF, UNC13A, GABRA1, TMEM176B, DNAJB2, A1CF, SPTBN4, SLC38A4, CAMK2A, CYSTM1, CDK5R2, AK5, SCG3, SYP, GC, CAMKK2, HCN2, FAM163B, ADAM11, MAP1A, TOLLIP, NCDN,
SNAP91, HPCAL4, MTURN, OLFM1, GNAO1, EPB41L1, B3GAT1, CPLX2, NDRG4, RP5-1187M17.10, ELL2, TM4SF4, SLC6A7, NDRG2, MBP, MOG, NAA20, DNM1, SLC22A17, DBNDD2, STXBP1, RBFOX3, TMEM151B, PLEKHB1, RPH3A,
SEPTIN4, KCNA2, MAPK8IP1, PHF24, ST8SIA3, TPPP, PTPRN, IQSEC3, ITPK1, GPX3, SLC8A2, VAMP2, RAB3A, TIAM1, APLP1, MAG, EPB41L3, SH3GL2, GABBR1, PTPRN2, KCNQ2, STX1B, PPP2R2C, FRRS1L, GPR37,
STX1A, QDPR, CPE, RASGRF1, KCNC1, ATP6V0A1, CA11, RUNDC3A, SCN2B, PCSK2, RAP1GAP, SRCIN1, SLC6A1, CPLX1, SCN1B, SYN1, F10, VSNL1, KCNJ9, NEURL1, ATP1A3, IDS, GRIN1, NGEF, BRSK1,
CBLN3, SPRYD3, ASPNAT, IGSF8, CAMK2B, DIRAS2, ABCA2, CARNS1, RIN2, RAB3C, NRXN2, CLSTN3, ENPP2, SULT4A1, OGDHL, PRKCE, KCNT1, PTGDS, SYT1, PLP1, CHGB, PNMA8B, GPRC5B, CALM1, PEMT,
TMEM151A, PRKAR1B, SYNGR1, SYT7, SCG5, LYNX1, TMEM176A, FAIM2, TMEM59, CLIP3, RIMS3, SHTN1, RAB6B, PRR18, RGS4, SNAP25, MAPRE3, PARM1, SNCB, PCSK1N, SV2A, UNC13C, APBB1, SYN2, TMEM59L,
MAPT, PHYHIP, ARFGEF3, SCAMP5, SLC17A7, PREPL, CASKIN1, LGI3, KIAA0513, GRIN2C, RFX6, CADM3, PAQR6, PSD, SLC12A5, NCS1, RAPGEF4, GRM4, NPM2, QPCT, CAMK2N1, PDZD4, GAS7, NAPB, CEND1
